Organism: Mus musculus
Source: MSigDB 2026.2.Mm, GO biological process

Members (203):
Acsl4, Adam10, Adam17, Adcy10, Adnp, Adrb1, Afdn, Akap6, Akt1, Anapc2, Apoe, Arhgap32, Armc12, Avp, Avpr1a, Bcl11a, Bcl2, Bdnf, Bmpr2, Brat1, Cacng7, Ccn4, Cd38, Cdc42, Cdh2,
Cdh4, Cdkl5, Cdkn2aip, Cep43, Cfl1, Cib1, Cntf, Commd5, Cpne5, Cpne6, Cpne9, Crabp2, Crk, Cryaa, Csnk2a1, Ctnnd2, Cxcl12, Cxcl16, Cxcr4, Cyba, Cyfip1, Dbn1, Dcx, Ddx39b, Ddx3x,
Ddx49, Derl2, Disc1, Dnph1, Dock4, Dscam, Edn1, Efna5, Egfr, Eif2b2, Eif4g1, Eif4g2, Ep300, Erbb2, Exosc2, Exosc4, Exosc9, Extl3, F2, Fdps, Flt4, Fn1, Fxn, Gdi1, Golga4,
Gsk3b, Hamp, Hamp2, Hbegf, Hdgfl2, Hpn, Hyal1, Igf1, Igfbp1, Il9, Il9r, Ilk, Ino80, Islr, Islr2, Ist1, Itsn2, Jup, Kdm2b, Klhl22, Krt17, L1cam, Lgi1, Limk1, Lpar3,
Lrp1, Macf1, Map1b, Map2k5, Map3k13, Mapkap1, Mapt, Mecp2, Megf8, Mfsd2a, Mir155, Mir21a, Mir467a-1, Mlst8, Mmp14, Mtor, Mtpn, Mul1, Myo5b, N6amt1, Ncbp1, Ncoa3, Ndel1, Nedd4l, Ngf,
Nr3c1, Nrg1, Nrp1, Ntn1, Ntrk3, Pabir1, Pafah1b1, Pak1, Parp2, Picalm, Pin1, Pin1rt1, Plaa, Pou4f2, Prkn, Prr5, Psmd10, Ptk2, Ptk2b, Pum2, Rasal1, Reg1, Rhoa, Rictor, Rims1,
Rims2, Rnd2, Rnf157, Rptor, Rtn4, Rufy3, Sdcbp, Sema4d, Sema5a, Sema7a, Sfn, Sfrp1, Sfrp2, Sgk1, Sh3glb1, Shtn1, Sirt1, Slc23a2, Slc25a33, Slc25a4, Slc44a4, Slc9a1, Smad7, Smurf1, Sphk1,
Srf, Supv3l1, Syt1, Syt17, Syt2, Syt3, Syt4, Taf9b, Tead1, Tgfb2, Tgfbr1, Tnfrsf12a, Trim32, Trip10, Trpc5, Trpv2, Twf2, Ucn, Unc13a, Uts2r, Vegfa, Vim, Wnt3, Wnt3a, Wnt5a,
Yap1, Zfp639, Zfyve27

Gene list: GOBP_POSITIVE_REGULATION_OF_CELL_GROWTH
positive regulation of cell growth
Exact source: GO:0030307
